positive regulation of hair follicle cell proliferation
Sus scrofa, Gene Ontology annotations

Any process that activates or increases the rate or extent of hair follicle cell proliferation.

Identifier: GO:0071338
Synonyms: up regulation of hair follicle cell proliferation; up-regulation of hair follicle cell proliferation; upregulation of hair follicle cell proliferation
Parent terms: is a positive regulation of cell population proliferation; is a regulation of hair follicle cell proliferation
Regulates: positively regulates hair follicle cell proliferation
Aspect: biological process
Evidence codes: IEA electronic annotation

Genes annotated directly (1):
- FGF10 (fibroblast growth factor 10): involved in, IEA
